negative regulation of anti-Mullerian hormone signaling pathway (GO:1902613)
Homo sapiens, miEAA, GO Annotations indirect mature

microRNAs (38):
- hsa-miR-6515-3p
- hsa-miR-520f-5p
- hsa-miR-125b-5p
- hsa-miR-4799-5p
- hsa-miR-548aa
- hsa-miR-214-3p
- hsa-miR-6781-3p
- hsa-miR-4287
- hsa-miR-519e-5p
- hsa-miR-2276-5p
- hsa-miR-548t-3p
- hsa-miR-6887-3p
- hsa-miR-642a-5p
- hsa-miR-4684-5p
- hsa-miR-3120-3p
- hsa-miR-4775
- hsa-miR-6819-3p
- hsa-miR-942-5p
- hsa-miR-761
- hsa-miR-183-5p
- hsa-miR-3679-3p
- hsa-miR-6734-3p
- hsa-miR-877-3p
- hsa-miR-6892-3p
- hsa-miR-548ap-3p
- hsa-miR-2355-5p
- hsa-miR-4690-5p
- hsa-miR-5088-3p
- hsa-miR-4749-3p
- hsa-miR-2682-3p
- hsa-miR-4685-3p
- hsa-miR-92b-3p
- hsa-miR-6793-3p
- hsa-miR-3619-5p
- hsa-miR-590-3p
- hsa-miR-6877-3p
- hsa-miR-582-3p
- hsa-miR-515-5p
